# 12007417

Organism: Homo sapiens
Source: miEAA, miRBase Pubmed precursor

microRNAs (57):
hsa-mir-30e hsa-mir-143 hsa-mir-140 hsa-mir-15b hsa-mir-136 hsa-mir-125a hsa-mir-30d hsa-mir-30c-1 hsa-mir-150 hsa-mir-154 hsa-mir-155 hsa-mir-23b hsa-mir-135a-1 hsa-mir-124-1 hsa-mir-9-2 hsa-mir-128-2 hsa-mir-148a hsa-mir-133a-1 hsa-mir-30c-2 hsa-mir-149 hsa-mir-9-1 hsa-mir-146a hsa-mir-127 hsa-mir-30b hsa-mir-124-3
hsa-mir-129-1 hsa-mir-141 hsa-mir-126 hsa-mir-134 hsa-mir-125b-1 hsa-mir-124-2 hsa-mir-99b hsa-mir-137 hsa-mir-129-2 hsa-mir-153-1 hsa-mir-135a-2 hsa-mir-152 hsa-mir-128-1 hsa-mir-153-2 hsa-mir-125b-2 hsa-mir-1-2 hsa-mir-27b hsa-mir-122 hsa-mir-145 hsa-let-7i hsa-mir-147a hsa-mir-144 hsa-mir-133a-2 hsa-mir-132 hsa-mir-9-3
hsa-mir-142 hsa-mir-138-2 hsa-let-7g hsa-mir-139 hsa-mir-130a hsa-mir-1-1 hsa-mir-29c
